# Nucleus of the lateral lemniscus, horizontal part

Organism: Mus musculus
Source: Enrichr library Allen Brain Atlas
Set type: genes expressed above or below the brain average in a brain structure
Resource: http://www.brain-map.org/

Up-regulated or higher (301):
Sp110 Med11 Acoxl Rilp Ninj2 Rsbn1 Btbd16 Pcdhgb5 Mms22l Lrig3 Syt4 C14ORF93 Spdef Antxr2 Tram1 Tubgcp4 Ccn5 Myf6 Foxd1 Adora3 Styk1 Ankrd23 CSHL1 Srpx ZNF35
Zc3h12c Nup42 Awat2 C5ORF45 Col1a1 Or13j1 Calcb Lpo Apoh Pof1b Hoxc9 Il1rl1 Or1m1 Itih2 Col18a1 Prdm6 Taar9 Ttn Rpe65 Itgae Rrh Fbln5 Ahnak Mbd3l1 Xaf1
Ubd Ubl4b Zmat1 Exd1 Pfn4 Mocos Pign Myo1c Lyzl1 Mnat1 Hormad1 Oas2 Slain2 Ankrd16 Pcdhga6 Enam Zic5 Decr1 Upp1 Nr1h4 Lxn Or2ag1 Gcm1 C18ORF25 Samd4
Tfap4 Nfe2l3 Pnck Slc13a1 Nat8 Rasip1 Plin2 Icam2 Snx4 C11ORF74 Nhlrc2 Isl2 Cd84 C5ORF28 Phpt1 Actl9 Ripk4 Slc34a3 Etaa1 Septin14 Ca7 Arsk Il10ra Vtn Opn1sw
Mmp28 Tssk2 Bst1 Tram1l1 Cfb Bmpr1a Srgap1 Pcolce Efemp1 Gpr119 Prpf3 Hmgcs2 Fgf15 Gjb6 C6ORF118 Cutc Efcab9 Ankk1 Fitm1 Sox18 Klf15 UGT1A4 HIST2H2BF Or2t1 Slc46a3
Med1 Lyg1 C2ORF49 Kcnq4 Washc3 Parp12 Mrc2 Rpp40 Tlx1 Invs Gypc Gask1b Aebp1 Ipo11 Mgp Atm Pcdha6 Cd14 Icos C12ORF71 C11ORF63 Lrtm1 Zfp36 Lrrc19 Map7d3
Usp18 Kel Aqp2 Apln Fap Or1b1 Cd53 Anxa1 Stx19 Slc67a2 Btc Nhlrc3 ZNF454 Hsf5 Anxa2 Frrs1 Angptl3 Tspo2 Gbp4 Yod1 Marchf3 Serpinb12 Col4a6 Zfp82 Tspan8
Or13d1 Il18r1 Ttpa Ces4a Rhobtb1 Prdx4 S100a3 Cd177 Mustn1 Socs4 C11ORF85 Kcnk5 ZNF595 Golph3l Btnl2 Wnt3a Mpped2 Gjd4 Zfyve26 Mrm2 Exph5 Crybb1 KIF4A Pthlh Slc43a1
Atpsckmt Arl9 Cblc Rbm3 Scn3a Nid1 Zdhhc11 Cwf19l2 Lrp2bp Cep295nl Nkain4 S100a1 Pkmyt1 P2rx3 Ptpn6 Dcaf17 Gli2 Ush2a Fer1l5 OR5J2 Vsig10l Taf3 Lypd5 Gja5 Unc45b
Mrgpre Slc38a11 Depdc1b Igfbp3 Ccn1 C3ORF14 Il1rn Fabp4 Lsm2 C15ORF40 Loxl4 Gstcd Rhcg Mad2l1bp Colec12 Nsun4 Serpine1 Sycp1 Fgf16 C2cd3 Cenpi Serpinb13 Astl Sdr16c5 C11ORF86
Gata4 Kcnk15 Cnga2 Fxyd3 Slc6a20b Cdk1 Rhbdl2 Vwde Myh3 Sp6 C7ORF62 Hpdl Ly6g5c Fancc Boll Ahrr Zbtb12 Plat Cd300a Tex13a Ggh C1ORF111 Ldlrad3 Notch2 Nox4
Icmt Ednra Mfng Slc24a1 Zfp354c Pax7 Gjd3 Slc16a11 Trabd Pfdn4 Col1a2 Myl9 Zdhhc16 Phldb1 Slc22a14 Cst6 Tespa1 Pabpc4l Svep1 Acsm5 Ptger2 Hcrtr2 Tpbg Cdc25a Cd209b
Egfl8

Down-regulated or lower (300):
Pmepa1, Kdm4d, Ndufb10, T, Gpkow, Zw10, Atg7, Cpne8, Fastkd5, Cimap1d, Top2b, Tssk4, Stx12, Exoc7, Copz1, Cyp2u1, Zfp628, Inhba, Megf8, Gpr19, Spry4, Arl6ip5, Sgsm2, Vhl, Cdc25b,
Adamts6, Slc24a4, Cep70, Zbtb7a, Cul5, Zfr2, Rtl3, Fam76a, Rin3, Slc23a3, Hoxc6, Dnttip2, Fmnl3, Jpt1, Rala, Grip1, Plk3, Ap4m1, Ccdc97, Rab20, Foxj3, Azin1, Ptpn1, Nin, Tmc4,
Sec16a, Cfap251, Prap1, Hectd3, Brip1, Psmd8, Prok2, Adgrf5, Flrt1, Bcl3, Lin7c, Eef1b2, Mier2, Grhl2, Phf6, Dusp14, Gtf3c2, Entpd5, Ppp1r9a, Ptprg, Cpsf6, C4ORF17, Timcc, Zfp512b, Srebf2,
Usp39, Fcf1, Pilrb1, Cnmd, Tigd4, Dctn4, Ptrh2, Mlana, Senp8, Ripk3, Syde2, Plekhm3, Prpf18, Clint1, TAS2R16, Ptbp2, Lmod3, Gnai3, Morn1, Zmym2, ZNF804B, Ccdc180, Psors1c2, Timm23, Lgr5,
Xirp2, Rnf186, Gc, Mfsd12, Rrp15, Rnase10, Tfap2d, Bltp3a, Lig4, Pak1ip1, Nr5a1, C4ORF22, Ccnl1, Phox2a, Rfx3, Ccndbp1, Aarsd1, Htt, Sspn, Rps6ka2, C20ORF96, Leng1, Ngrn, Col6a6, Bpifb1,
Arpc3, Wdr74, Idh3a, Psen2, Tada2b, Dtl, Lpcat1, Upf3b, Nrg3, Neu1, Twist2, Tmem121, Me2, Adamts15, Lsm10, Plxna2, Cdca7, Cables1, Vps29, Ip6k2, Tubgcp6, Hs2st1, Rpap3, Nfe2l2, Snx13,
Zfp579, Ppp1r2, Gabpa, Mospd2, Limk1, Lrrc7, Utp18, Lin28b, Dusp9, Ap1g1, Sft2d2, Uggt2, Npc1l1, Tyw3, Tbc1d10c, Hebp2, Lgals12, Popdc1, Capsl, Stk38, Bysl, Pik3cg, Lrrc8d, P2ry1, Etfdh,
R3hdm1, Prss50, Mrpl50, Ppip5k2, Samd12, Abhd2, Ccdc117, Mob3a, Spcs2, Zhx1, Sema3c, CCL13, Plekhm1, Rfc1, Oit3, Rad54l, Cntln, Tbx2, Mmp7, Coq8b, Art5, Pcnp, Dnaja4, Pm20d2, Cxcl2,
Sebox, Hsd17b14, Cd300lg, Trpm5, Ambp, Apobr, Slc7a5, Ppp1ca, Klhl34, Mettl9, Mtch1, Arl6, Ddit4l, Or10q1, Bbs7, Msgn1, Prpsap1, Prkce, Galr2, Ccdc86, Rpl30, Zfp593, Pycr2, Col4a4, Ccnd1,
Rab12, Prrc2b, ZNF3, Zpbp, Rnf214, Crmp1, Glra2, Golgb1, Sdhb, Spata13, Calr3, Ankrd39, Ndufa7, Mmp13, Endou, Marco, Wbp2nl, Ndufaf2, Epha6, Efhd2, Glt6d1, Dguok, Eps8l3, Tfam, C22ORF23,
Gas2l1, Tor2a, Slc10a1, Fam170a, Kif18a, Os9, Prkab1, St6gal2, Cep55, Hmgxb3, Ube2a, Arpc1a, Drc2, Med10, Clpx, Exosc4, F13a1, Slc22a23, C8ORF46, Mrtfa, Pja2, Atp6v1e2, Grb2, Hdac10, SLCO6A1,
Kpnb1, Fabp3, Lypd4, Gatad1, Spock3, Exoc3, Zfp474, Dennd10, Mcm4, Dnajb7, Adamts17, Cetn3, Pde8a, Wdr4, Il2ra, Tle2, Tm7sf2, Gucy1b1, Vkorc1, Rasgef1c, ZNF208, Eif2s1, Atrip, Aspm, Tet2
